Organism: Homo sapiens
Source: miEAA, GO Annotations indirect mature

microRNAs (67):
- hsa-miR-1-3p
- hsa-miR-1267
- hsa-miR-1304-3p
- hsa-miR-137-3p
- hsa-miR-16-5p
- hsa-miR-1908-5p
- hsa-miR-192-5p
- hsa-miR-193a-3p
- hsa-miR-193b-3p
- hsa-miR-202-5p
- hsa-miR-206
- hsa-miR-215-5p
- hsa-miR-216a-5p
- hsa-miR-224-5p
- hsa-miR-26b-5p
- hsa-miR-3176
- hsa-miR-3187-3p
- hsa-miR-337-3p
- hsa-miR-3622a-3p
- hsa-miR-3622b-3p
- hsa-miR-3650
- hsa-miR-3652
- hsa-miR-3664-5p
- hsa-miR-367-5p
- hsa-miR-3671
- hsa-miR-3685
- hsa-miR-3689d
- hsa-miR-371a-5p
- hsa-miR-371b-5p
- hsa-miR-372-5p
- hsa-miR-373-5p
- hsa-miR-384
- hsa-miR-3922-3p
- hsa-miR-3926
- hsa-miR-3973
- hsa-miR-423-5p
- hsa-miR-4423-5p
- hsa-miR-4430
- hsa-miR-4435
- hsa-miR-4639-3p
- hsa-miR-4659a-3p
- hsa-miR-4659b-3p
- hsa-miR-4695-3p
- hsa-miR-4701-5p
- hsa-miR-4742-3p
- hsa-miR-5007-5p
- hsa-miR-513c-5p
- hsa-miR-514b-5p
- hsa-miR-520g-3p
- hsa-miR-520h
- hsa-miR-548s
- hsa-miR-588
- hsa-miR-6071
- hsa-miR-6128
- hsa-miR-613
- hsa-miR-616-5p
- hsa-miR-6499-3p
- hsa-miR-6501-5p
- hsa-miR-6765-3p
- hsa-miR-6787-3p
- hsa-miR-6794-3p
- hsa-miR-6828-3p
- hsa-miR-6875-3p
- hsa-miR-6879-3p
- hsa-miR-7151-3p
- hsa-miR-744-3p
- hsa-miR-942-5p

microRNA set: ubiquinone biosynthesis complex (GO:0110142)
